GO term: response to UV-C
Species: Danio rerio
Database: Gene Ontology annotations
Description: Any process that results in a change in state or activity of a cell or an organism (in terms of movement, secretion, enzyme production, gene expression, etc.) as a result of a UV-C radiation stimulus. UV-C radiation (UV-C light) spans the wavelengths 100 to 280 nm.
Identifier: GO:0010225
Synonyms: response to germicidal ultraviolet light stimulus; response to germicidal ultraviolet radiation stimulus; response to shortwave ultraviolet light stimulus; response to shortwave ultraviolet radiation stimulus; response to UV-C light stimulus; response to UV-C radiation stimulus
Parent terms: is a response to UV
Aspect: biological process
Evidence codes: IEA electronic annotation; IMP mutant phenotype

Genes annotated directly (2):
- ercc6 (ERCC excision repair 6, chromatin remodeling factor): acts upstream of or within, IMP PMID:41527836
- polh (polymerase (DNA directed), eta): involved in, IEA
